# ELF3 (E74 like ETS transcription factor 3)

Organism: Homo sapiens
Source: ChEA3, GTEx co-expression library
Content: the 300 genes whose expression follows the factor's most closely across GTEx samples

Co-expressed genes (300):
KRT19, TJP3, CLDN7, KRTCAP3, ST14, LLGL2, FUT3, CLDN4, PRSS8, B3GNT3, LIPH, STX19, GALNT3, TMC4, CD2AP, ABHD17C, SPINT1, SERINC2, C1orf210, TMPRSS4, SACK1E, ARHGEF16, TMEM45B, STYK1, F11R,
SDCBP2, BAIAP2L1, GALE, EHF, CTNND1, LSR, AP1M2, FAM3D, TRAF4, CDH1, SMIM22, GMDS, CGN, RBM47, CRB3, SLC35A3, LAMB3, SH2D3A, BICDL2, MYO5B, PLEKHG6, MUC4, DSG2, KRT8, KRT18,
SCNN1A, EPS8L2, GRB7, RASEF, B3GNT6, SMAGP, BIK, SLC44A3, CAPN5, MARVELD3, STAP2, SLC44A4, FUT6, OVOL2, FXYD3, GPX2, ATP8B1, ST6GALNAC1, ESRP2, ERN2, ARRDC1, VAMP8, CORO2A, TMC5, RAB11FIP1,
TMEM238, SCAMP2, COXFA4L3, TMEM54, FUT2, TMEM184A, CAPN1, GCNT3, DQX1, CANT1, PRR15L, LRATD2, CDCP1, KDF1, TP53I3, SHROOM3, RASSF7, BCL2L15, SCNN1B, PRSS22, ETHE1, CBLC, EPHA2, ELMO3, GPR15LG,
RASSF6, TOX3, TTC22, SSH3, PLA2G10, OR7E14P, ARHGEF38, SPINT1-AS1, DENND1B, CLINT1, PIGR, AGR3, RIPK4, PCDH1, SLC25A5, SOWAHB, GGT6, NHSL3, ZNF823, GALNT7, PLPP2, IHH, PARD6B, CRACR2B, SLC37A1,
TSPAN1, AFDN, TRIM31-AS1, ARHGAP8, FAM110C, TSPAN8, RNF43, CEACAM1, PTPRF, ILDR1, MPZL2, UGT1A10, PGCKA1, MYO6, CASP7, TMPRSS2, EPCAM, ERBB3, SLC22A23, GALNT12, ESRP1, PROM2, INAVA, NANS, MALL,
SH2D4A, PAK4, HDAC1, PLS1, GPR39, PTK6, PLEKHA7, RHPN2, ZDHHC13, PRR15, SLC44A3-AS1, CASP6, RAB25, MYB, MACC1, NHERF1, BARX2, MUC20, TMEM87B, CEACAM5, DSC2, CLDN3, GOLPH3L, MARVELD2, RNF223,
FOXA1, LRRC31, GIPC1, CLCA4, TRIM31, VILL, C1orf116, TRPM4, RNPEP, GALNT4, ABO, TNFRSF11A, CORO1B, TMEM238L, CDC42EP5, WNK4, TNK1, CDKN2B, PLEKHS1, SEMA4B, MIR429, CHP1, LINC01133, MST1R, C9orf152,
GABRP, MAPK13, MAL2, TXNDC17, OCLN, ATP10B, ARFIP2, EPS8L3, MGAT4B, CES2, GSKIP, CDX2, LGALS3, ARSD, PROM1, AFDN-DT, LNX2, PRRG2, TACSTD2, S100A14, NR2F6, MBOAT1, SMIM31, VGLL1, B3GALT5,
SACK1H, CDC50B, CD46, CLDN8, CDX1, NIBAN2, ENTPD8, SCIN, SQOR, ABHD11, ADGRF1, PPP1R14D, TXN, LPAR5, EPIST, CXCL17, AGR2, SH3BGRL2, RREB1, C19orf33, PRKAB1, ZSWIM4, CEACAM6, FOXH1, FAM3B,
GPA33, COMTD1, LGALS4, EYA2, XBP1, DOLPP1, LYPLA2, VPS37B, AKR1A1, PRDM1, TM9SF2, NXPE2, SLC9A2, CDH17, PAX9, ARHGAP27, LINC02057, SCNN1G, ZNF562, EPN3, SMPDL3B, MUC1, CIB1, C6orf132, SLC50A1,
SAMD5, IL1RN, GSS, MISP, NADSYN1, EZR, LINC01876, SRC, OMP, PAQR5, SCARNA17, LRRC19, RAB27B, VPS4B, CHMP4C, CBR3-AS1, LGALS9B, SIRT7, PRSS16, PRSS27, HEPACAM2, MUC13, QARS, EPHA1, HOXB9
